apo
Homo sapiens, Harmonizome dataset GeneRIF Biological Term Annotations

Set type: biological term
Association: gene-biological term associations from literature-supported statements describing functions of genes
Measurement: association by literature curation

Genes (117):
PRKCI, APOB, JUN, MMACHC, S100A5, F10, TNF, ARG1, CLU, LTC4S, GAK, SCN2A, GH1, NDRG1, GGCX, LIPG, SERPINA3, HMGCR, APOC1, FGF2, KEAP1, CRP, RNF31, S100A14, PCOLCE2,
PLK1, SGMS1, TTBK1, TAP1, GNPNAT1, PTPA, APOA1, NR1H4, PSEN2, DPP4, MAP2K4, CETP, RAD21, APOD, PPARG, CEL, KLHDC1, APOH, SOD1, GSTA1, MAP2K5, CAMK1, LCAT, ATOX1, F2,
IPO5, APOM, PCSK9, FABP6, HP, UHRF1, SORT1, GRIK2, MZF1, THRB, LIPC, MAPK14, PIN1, ADIPOQ, RBP2, F7, APOA4, APOC3, PLEKHB2, HMOX2, SRC, ACE, APOA2, LIPE, MMP2,
KLK1, PSEN1, CGAS, FABP1, PIM1, CALM1, ADRB2, APOC2, ALPL, MTTP, PDE2A, FBXL3, APBB1, MMP3, NPC1L1, CRABP2, LPL, ADPRH, F5, BACE1, S100A1, VEGFA, GRB7, PPARA, ADH5,
SCO2, APP, XIAP, PLA2G7, AKR1A1, TFRC, ABCA1, GBA1, APOE, APOA5, MTHFR, PRKAA2, AR, ARHGEF12, TF, VPS4B, ABCB1
